Organism: Homo sapiens
Source: Enrichr library Rummagene signatures
Set type: gene sets mined from supplementary tables of open-access papers
Resource: https://rummagene.com/

Labelled down (198):
PLEKHH1, EVPL, NSG1, ALOX5, ABCC3, PLEKHA6, UGT2B4, CYP24A1, APOD, KRT20, UPK2, GATA2, ALDH1L1, VIPR1, SCAP, ERBB3, SLC44A3, SLC14A1, GPX2, HNF1B, TMEM238, GATA3, DHRS2, SEMA6A, PM20D1,
MROH2A, BICDL2, WWC1, SERINC2, SSH3, CRH, SYT17, ACSBG1, GGT6, ST3GAL4, TSPAN6, AP1G2, HAS3, TRAK1, PSCA, TMPRSS2, UGT2B28, TMPRSS4, INA, TOX3, NADSYN1, AQP3, VGLL1, CAPN9, SPAG4,
BHLHE41, DENND2D, NEDD4L, CNGA1, SLC9A2, CTSH, TFCP2L1, CBLC, ALDH4A1, REEP6, AGR2, UCP2, PAQR7, SPIRE2, PPP1R3C, ST3GAL5, IGSF9, FGD3, ASCL2, PAQR8, ANXA10, ESM1, ATF7IP2, UGT2B15, CDH23,
ID1, OVOL2, SEMA5A, FABP6, CYP2J2, CGN, IGSF3, HES5, PRXL2A, TMEM45B, ACOT11, CAPNS2, DNAJA4, SLC4A11, CARD11, SCNN1B, RNF128, SYT8, FXYD3, EPHA1, DAPK1, FXYD4, PANX2, RIPPLY3, ACSL5,
SNCG, HCAR1, BCAS1, GPR15LG, AKR1C3, SLC30A2, GLDC, PIGZ, PLEKHG6, HMGCS2, STEAP3, EDARADD, TESC, TNFRSF21, TP63, UGT2B17, TMEM97, ARHGEF19, NECTIN4, UPK1B, HSD17B2, GRHL3, BCAT2, CKMT1B, SH2D4A,
HOXB5, PROM2, TMEM74B, SEMA3F, TNFAIP2, THEM6, SBK1, CRTAC1, PHGR1, SORL1, CTSE, TBX2, PLA2G2F, RAB15, ATOH8, ACSF2, PTK6, KLF5, FBP1, CAPN5, AKR1C4, CD2AP, VSIG2, FOXQ1, SPINK1,
KRT7, PPARG, SLITRK6, BAMBI, SCNN1A, PPFIBP2, SOX4, TBX3, ELF3, ENTPD3, FGFR3, SMAD6, PADI3, VAV3, AKR1C2, CXADR, EEF1A2, DUOX1, HOXD1, PLA2G10, UGT2B7, INKA1, SYTL1, AKR1C1, UPK1A,
RAPGEFL1, CYP4B1, TH, PLBD1, KRTCAP3, CEBPA, MECOM, SCNN1G, RASEF, HIC2, ELF5, TJP3, CAMK2N1, UGT2B10, UGT2B11, CLDN23, WDR72, HOXB7, MSX2, PODXL2, PPM1H, HOXB8, CKMT1A

Gene list: PMC6921227-mmc3.docx-1-Class4 DOWN
Study: PMC6921227
